Organism: Mus musculus
Source: miEAA, miRWalk GO mature

microRNAs (11):
- mmu-miR-134-5p
- mmu-miR-19b-3p
- mmu-let-7b-5p
- mmu-miR-17-5p
- mmu-miR-124-3p
- mmu-miR-758-3p
- mmu-miR-324-3p
- mmu-miR-362-5p
- mmu-miR-190a-5p
- mmu-miR-340-5p
- mmu-miR-181a-5p

microRNA set: GO0070848 response to growth factor stimulus
